glycophagy
Bos taurus, Gene Ontology annotations

The selective degradation of glycogen by macroautophagy.

Identifier: GO:0061723
Parent terms: is a glycogen catabolic process; is a macroautophagy
Aspect: biological process
Evidence codes: IBA biological aspect of ancestor; IEA electronic annotation

Genes annotated directly (2):
- GAA (alpha glucosidase): involved in, IEA
- STBD1 (starch binding domain 1): involved in, IBA; IEA

Genes annotated directly: involved in, IBA (4):
- ATG12 (autophagy related 12)
- ATG2A (autophagy related 2A)
- ATG3 (autophagy related 3)
- RB1CC1 (RB1 inducible coiled-coil 1)
